Kleefstra syndrome 1
Homo sapiens, Alliance of Genome Resources disease annotations

A Kleefstra syndrome that is characterized by severe mental retardation, hypotonia, microcephaly, epileptic seizures, flat face with hypertelorism, synophrys, anteverted nares, everted lower lip, carp mouth with macroglossia, and heart defects and that has material basis in a microdeletion in the chromosome region 9q34.3 or by a point mutation in the EHMT1 gene located in that region.

Identifier: DOID:0060352
Synonyms: 9q34.3 deletion syndrome; 9q34.3 microdeletion syndrome; 9q34 deletion syndrome; 9q subtelomeric deletion syndrome; 9q- syndrome; chromosome 9q34.3 deletion syndrome
Parent terms: is a autosomal dominant disease; is a chromosomal deletion syndrome; is a Kleefstra syndrome
Evidence codes: IAGP association of genotype and phenotype; IEA electronic annotation

Associated genes (2):
- EHMT1 (euchromatic histone lysine methyltransferase 1): implicated via orthology, IEA based on Ehmt1 (Mmu), G9a (Dme) | implicated, IAGP
- EHMT2 (euchromatic histone lysine methyltransferase 2): implicated via orthology, IEA based on G9a (Dme)
